GO term: glycolipid binding
Species: Sus scrofa
Database: Gene Ontology annotations
Description: Binding to a glycolipid, any compound containing one or more monosaccharide residues bound by a glycosidic linkage to a hydrophobic group such as an acylglycerol, a sphingoid, a ceramide (N-acylsphingoid) or a prenyl phosphate.
Identifier: GO:0051861
Parent terms: is a lipid binding; is a carbohydrate derivative binding
Child terms with annotated genes: GPI anchor binding (3); glycosphingolipid binding (7); sulfatide binding (5)
Aspect: molecular function
Evidence codes: IEA electronic annotation; ISS sequence or structural similarity

Genes annotated directly (3):
- PLEKHA8 (pleckstrin homology domain containing A8): enables, IEA
- CLN3 (CLN3 lysosomal/endosomal transmembrane protein, battenin): enables, IEA
- GLTP (glycolipid transfer protein): enables, ISS PMID:15287756

Further genes annotated to more specific terms (13):
- TPP1 (tripeptidyl peptidase 1)
- PSAP (prosaposin)
- TREM2 (triggering receptor expressed on myeloid cells 2)
- EPDR1 (ependymin related 1)
- CLIP3 (CAP-Gly domain containing linker protein 3)
- DPEP1 (dipeptidase 1)
- GPAA1 (glycosylphosphatidylinositol anchor attachment 1)
- MAG (myelin associated glycoprotein)
- LAMA1 (laminin subunit alpha 1)
- CLN6 (CLN6 transmembrane ER protein)
- PPT1 (palmitoyl-protein thioesterase 1)
- PIGU (phosphatidylinositol glycan anchor biosynthesis class U)
- RTN4R (reticulon 4 receptor)
